Organism: Mus musculus (genes given as human orthologs)
Source: Harmonizome dataset MPO Gene-Phenotype Associations
Set type: phenotype
Association: gene-phenotype associations from phenotyping studies of knockout mice
Measurement: association by various assays depending on phenotype

Genes (30):
FOXH1 CALCRL FXR1 XIRP2 RYR2 FOXP1 NCOA6 SALL4 NOTCH1 TGM2 FOXM1 HTR2B ABL1 ACTC1 VCAM1 HIF1A NF1 MYBPC3 MYH6 IGF2R PDGFRB ADM MORF4L1 GRK2 ABI1
NKX2-5 SRSF10 BIN1 DES RBPJ

Set: disorganized myocardium
derangement of the pattern cardiac muscle layers (Mammalian Phenotype Ontology, MP_0002190)
Link: http://www.informatics.jax.org/searches/Phat.cgi?id=MP:0002190
